# parastremmatic dwarfism

Organism: Xenopus laevis
Source: Alliance of Genome Resources disease annotations
Evidence codes: IEA electronic annotation

An osteochondrodysplasia characterized by severe dwarfism, kyphoscoliosis, stiffness of large joints and bowing and twisting of lower limbs that has material basis in heterozygous mutation in the TRPV4 gene on chromosome 12q24.11.

Associated genes (2):
- trpv4.L (transient receptor potential cation channel, subfamily V, member 4 L homeolog): implicated via orthology, IEA based on TRPV4 (Hsa)
- trpv4.S (transient receptor potential cation channel, subfamily V, member 4 S homeolog): implicated via orthology, IEA based on TRPV4 (Hsa)

Identifier: DOID:0111539
Synonyms: parastremmatic dysplasia
Parent terms: is a autosomal dominant disease; is a scoliosis; is a intellectual disability; is a osteochondrodysplasia; is a kyphosis; is a Dwarfism
